Organism: Homo sapiens
Source: Probes & Drugs

Targets (7):
- RORC (RAR related orphan receptor C): biochemical pActivity 5.6
- FBXO3 (F-box protein 3): biochemical pActivity 5.15
- FFP: biochemical pActivity 4.65
- KDM4E (lysine demethylase 4E): biochemical pActivity 4.85
- SMN1 (survival of motor neuron 1, telomeric): biochemical pActivity 5.15
- ALDH1A1 (aldehyde dehydrogenase 1 family member A1): biochemical pActivity 4.95
- TP53 (tumor protein p53): biochemical pActivity 4.9

Compound: PD227158
